microRNA: rno-miR-125b-1-3p
Species: Rattus norvegicus
Database: miRDB v6.0
Method: targets predicted by MirTarget, scored from 50 to 100; a score above 80 is most likely real

Predicted targets, score 80 to 90 (3):
Tcim, Spock3, Ptpro
